# RP11-996F15.2

Organism: Homo sapiens
Source: miEAA, NPInter mature

microRNAs (1):
hsa-miR-106a-3p
